# MLL1/2 complex (GO:0044665)

Organism: Danio rerio
Source: FishEnrichr library GO Cellular Component 2018
Set type: genes annotated to a Gene Ontology cellular component

Genes (9):
- bacc1 (BPTF associated chromatin complex component 1)
- chd8 (chromodomain helicase DNA binding protein 8)
- max (myc associated factor X)
- prpf31 (PRP31 pre-mRNA processing factor 31 homolog (yeast))
- rnf2 (ring finger protein 2)
- ruvbl1 (RuvB-like AAA ATPase 1)
- ruvbl2 (RuvB-like AAA ATPase 2)
- tex10 (testis expressed 10)
- zgc:92664 (zgc:92664)
